Membrane Organization (GO:0061024)
Homo sapiens, Enrichr library GO Biological Process 2026

Set type: genes annotated to a Gene Ontology biological process
Resource: http://www.geneontology.org/

Genes (190):
DNM2, ICA1L, LMNA, CIBAR1, NEMP1, NPC1, ICA1, OSBPL10, GRIN3B, NAPA, CHMP6, LPCAT2, PIP5K1C, DBNL, CHMP4B, NSFL1C, REEP5, TOR1B, MTMR3, EXOC5, SH3GL1, EXOC3, VAPA, PICK1, NUP155,
UBXN2B, ARF5, SYP, PRKCI, KIF20A, VPS13A, CHMP1B, CHMP4C, LMNB1, CR1, SPG11, AAK1, HSPA8, TMEM43, RABEP1, CHP1, NUP93, SH3GL3, ATP2C1, GLTP, PDCD6IP, FCHO2, SPTBN1, PICALM, MYADM,
OCRL, REEP3, AZIN2, SAR1B, REEP1, CHMP4A, TLCD2, GLTPD2, SH3GLB1, SYNJ1, SH3GLB2, MVB12A, TMEM33, VPS33B, ESYT1, EXOC8, RTP2, CLN3, CPTP, DES, FNBP1L, STARD7, OSBPL2, STAM, RTP4,
MBP, SYNGR1, GCA, BIN1, CHRNB1, EXOC6, SPART, MTSS2, TMEM170A, VPS25, SERP1, VAMP2, SNF8, VPS13C, TRDN, TOR1AIP2, EXOC4, VAMP3, OPA1, MITD1, CHMP1A, RTP3, ZFYVE19, PLEKHA8, PIK3C2A,
CTDNEP1, TOR1AIP1, EMD, OTOF, HGS, EXOC7, BLTP1, OSBPL9, RIMS1, LPCAT3, DPP4, HUWE1, RTP1, USO1, IST1, CHMP2B, SYNGR2, CAV3, TTPA, SAR1A, SNAP29, SPAST, STX18, ANK2, CERT1,
SYNJ2, SNX3, UBAP1, TIMM50, STEEP1, VPS28, REEP4, CCDC88A, NAPG, TLCD1, BLTP3B, NHERF1, OSBPL11, ATP10B, CORO1C, LMNB2, ZFYVE26, MFN2, STAM2, VPS37D, CNTN2, VPS36, UBXN2A, VPS37B, CHMP2A,
RTP5, RABIF, EXOC1, PLSCR3, A4GALT, TMCC1, VPS4B, BAIAP2L2, CHCHD10, SGCZ, TMEM201, PPT1, EXOC2, VPS37A, VAPB, SH3GL2, DMPK, RAB5A, EGFR, HACE1, CHMP5, TSG101, ACE2, PLAAT3, MTCH1,
EXOC6B, ANK3, AP3D1, CHMP3, VPS13D, CHMP7, CEP55, TOR1A, MTMR4, VPS37C, AURKB, DCSTAMP, VPS4A, MVB12B, LEMD2
